# nucleosome organization

Organism: Homo sapiens
Source: Harmonizome dataset GO Biological Process Annotations 2025
Set type: biological process
Association: gene-biological process associations from curated gene annotations
Measurement: association by literature curation

A process that is carried out at the cellular level which results in the assembly, arrangement of constituent parts, or disassembly of one or more nucleosomes. (Gene Ontology, GO_0034728)

Genes (78):
ANP32B, ARID1A, ARID2, ASF1A, ASF1B, ATAD2, ATAD2B, ATRX, BAZ1A, BRD2, CABIN1, CHAF1A, CHAF1B, CHD1, CHRAC1, DAXX, DNAJC9, DSCAM, GRWD1, H2AB1, H2AB2, H2AC25, H2AX, H2BC1, H2BC11,
H2BC13, H2BC14, H2BC15, H2BC17, H2BC21, H2BC3, H2BC4, H2BC9, H3-3B, H3-4, H3C13, H3C7, H4C15, H4C7, HAT1, HIRA, HMGA1, HMGB2, KAT6B, LIN54, MACROH2A1, MCM3AP, NAA60, NAP1L1, NAP1L2,
NAP1L3, NAP1L4, NASP, NFE2, NPM1, PADI4, POLE3, RBBP4, RSF1, SART3, SET, SETD2, SMARCA4, SMARCA5, SMARCB1, SMARCC1, SMARCC2, SMARCD1, SMARCD2, SMARCD3, SMARCE1, SOX9, SPTY2D1, SSRP1, SUPT16H,
SUPT6H, TNP1, UBN1

Link: http://amigo.geneontology.org/amigo/term/GO:0034728
